CTCF olfactory bulb mm9
Mus musculus, Enrichr library ENCODE TF ChIP-seq 2015

Set type: target genes near binding peaks of a transcription factor in ChIP experiments
Resource: http://genome.ucsc.edu/ENCODE/downloads.html

Genes (2000):
Slc22a23, Ca7, Mapk1ip1, Mlh3, Zfp2, Mtcl2, Icam4, Map3k5, Atosa, Bod1l, BC017643, B3gnt2, Ttc17, Map1lc3b, Zbtb34, B3galnt1, Zc3h15, Pcnt, Ror1, Rora, Pcdhga11, Irf2bp2, Acot2, 1700020M21Rik, Rplp0, Lgi2,
Pthlh, Gemin4, Xylb, Mapt, Ctnna1, Cdh6, Ino80dos, Vsx2, Chrna7, Cntnap3, Utp6, Zfp786, R3hcc1l, Mettl5, Ttc7b, Tlr3, Slc9a1, Igsf11, Rab4b, Polr3e, Tfeb, Nob1, Amdhd1, Gm20604, Zfc3h1,
Tmem65, Ube3a, Eeig2, Becn1, Zfp143, Slc47a2, Ern1, Slc16a6, Zfp61, Zfp41, Ccdc122, Ambra1, Gabra5, Pcp4, Serinc3, Dcun1d3, Pmpcb, Dctn1, Zfp267, Fzd4, Mis18bp1, Pced1b, Pals2, B230217C12Rik, Bend7,
Pikfyve, St6gal1, Rgs9, Slain2, 2410124H12Rik, Mir5122, Ccdc6, Cuedc2, Rad54b, Ndufab1, Got1l1, Sgpl1, Mtmr6, Sphkap, Smarcd1, Epb41l4a, Snrpd1, Atxn2l, Rad51ap2, Synj2, Ubl4a, Elovl7, Pdlim7, Etv1, Ppp1r9b,
Lap3, Mtdh, B9d1, Col27a1, Rnls, Ddx31, Tph2, Zfp948, Stx1b, Synm, Fa2h, Tppp3, Nudt17, Pcyt1a, Tcerg1, Gnl3l, Idua, Mthfd2, Cdc42ep3, Smim15, Dgcr6, Cyc1, Atf7ip, Gm12191, Ptprm,
Emc4, Zfp773, Aldh6a1, Sf3a3, Moap1, Fmc1, Dnajc27, Ube2o, Myo1d, Dop1a, Ppard, Fras1, Tmeff2, Rexo1, Zfp319, Matcap2, BC003331, AI854517, Cpd, Psg16, Rbpjl, Alg10, Eml4, Nos1ap, Gid4,
Nfya, Cct7, Npepl1, Sumo1, Tigd2, Ankle1, Nudt4, Sik2, Dnajc11, Mirlet7i, Pdrg1, Ift38, Fchsd2, Catip, Kdelr1, Trim27, Cyren, Mapk3, Polm, Sf3b2, Cyrib, Cptp, St6galnac5, Atl1, Tbl1xr1,
Wrap53, Necap2, Coro2a, Armc5, Tmc7, Atp6v0d1, Gins4, Mpped2, Scara5, Prr13, Ppp2cb, Snapc5, Btc, Rab29, B4galt2, Ten1, Mipep, Zfp113, Det1, Slc25a37, Tirap, Tpgs2, Man2b2, Sdf2l1, Fbxo6,
Cmtm6, Etv5, Crtc3, Sars2, Adsl, Xrcc5, Plekhg3, Npcd, Snai1, Endod1, Dip2b, Sbk2, Spin1, Lmo1, Vamp1, Uaca, Dhx16, Bcl2l11, Atp10d, R3hcc1, Zeb2, H2ac25, Snx21, Aifm3, Mreg,
Lrrc59, Man2a2, Tmem74b, 1700123M08Rik, Zfp592, Ecd, Tstd3, Gm5126, Dpm3, Mthfd1l, Taf1c, Cklf, Thoc1, Pank2, Snx24, Pafah1b3, Flnb, Polr1f, Mark4, Itga9, Dgka, Rnpc3, Mrpl34, Grk5, Scai,
Retreg2, Psmc4, Nol9, Wwc2, Rsad1, H4c14, Lims2, Gm11627, Ttc5, Ep400, Thra, Cep120, Relt, Mir3086, Rnf115, Zfp148, Flt3l, Nxph3, Cenatac, Gga1, Lman2l, Usp51, Lsm4, Chd1l, Erc2,
Pomk, Insyn2a, Pkig, Mbd1, Cds2, AI480653, Agfg1, Ehd2, Arl2, Rnf217, Nr2c1, Diras2, Saal1, Tbx3os2, Tamm41, Mtnr1a, Hoxa5, Dcp1b, Zzz3, Pxylp1, Prrc2c, Hsp90aa1, Hoxd3os1, Map4k2, Arhgef28,
Pcid2, Dnlz, Asb3, Tuba1a, Fam171a1, Wdsub1, Cttnbp2nl, 4930405A21Rik, Mien1, Bmyc, Ngdn, Uchl3, Mrap2, Sclt1, Atxn3, Pcdhgb7, Atp5mc2, Tmem196, A330048O09Rik, Snora44, Tmem70, Ccdc92, Gtf2h2, Radil, Cep76,
Zcwpw1, Mrps33, Rhou, Ocrl, Ephb1, Rapgef1, Tmed2, Efcab14, Bbs10, Crtac1, 2810025M15Rik, Mc1r, Kctd18, Ildr2, Rae1, Ndufaf4, Txnip, 1700025N23Rik, Gys1, Zbtb45, Cstf2, Sertad4b, Dlx2, Pcdhac1, Iffo1,
Them6, Med23, Mir484, C330018D20Rik, Zfp568, Ints7, Afap1l2, Sgsm1, Aaas, Cfap299, Zfp68, Nceh1, Uimc1, Slc40a1, Spata33, Ndufc1, Naa20, Timp2, Slc39a8, Hoxa10, Hnrnpd, Igdcc4, Zbtb39, Plpp3, Atp6v1g2,
Lrrc8a, Inafm2, Fkbp3, Unc45a, Rps26, Pgam5, Vars2, Sorbs1, BC005624, Gdf6, Hnrnpdl, Faf2, Gm17801, Adam22, Ankrd46, Gm2109, Gpr37l1, Kcna7, Med11, Crls1, Utp25, Vwa8, 2310015A10Rik, Gjb2, Fmnl3,
Rgs6, Sez6, Cnot6l, Prkci, Rce1, Srrm1, Marchf5, Tmem170, Nol11, Gm15408, Noc3l, Rab3ip, Asb6, Kcnk15, Ttpal, B230208H11Rik, Pced1a, Rasl2-9, Zc3h14, Nxpe3, Ext2, Ube2l3, Celf5, 5430405H02Rik, Gm15772,
Magi1, Tdrkh, Nell2, Pip5k1c, Cdc73, Piezo2, Snx11, Zfp526, Fbxo47, Csgalnact2, D630045J12Rik, Zfp677, Meaf6, Nin, Trappc2l, Gm12359, Mnd1, Sh3rf1, Coa7, Ankrd44, Kcnk12, Zfp212, Cemip, Plxdc2, Bend6,
Ttll4, Tacr1, 1700034H15Rik, E2f5, Tmem106c, Camta2, Tenm4, Hoxb7, Snhg8, Zpbp, Ccdc62, Snhg11, Jakmip3, Tpr, Khdrbs3, P2ry1, Acox1, Abtb1, Tmem132e, Tmod4, Dnmbp, Stxbp5, Pdzd9, Tmem237, Rpgr,
Zbtb1, 4930473A02Rik, Pla2g2c, Mpc2, Smim12, Tmem147, Dgkz, Tap2, Myo9b, Coxfa4l3, Pcdhb2, Meis3, Capn2, Tmem200a, Adck5, Taf9, Npff, Dennd10, Nckipsd, Slc35e4, Gnptab, Ncoa5, Abcd4, Psmd11, Scaf11,
Igsf9, Slc61a1, Mrpl17, Rpl37, Uggt2, Prss41, Grhl1, Nxn, Tmem117, Arnt, Lyset, Rmi1, Trip4, Ipo9, Elmo1, Slfn9, Igfbp7, Zfp619, Zfta, Steap1, Abca3, Dync1li2, Atraid, Bdh2, Ro60,
Celf1, Cpne2, Fam199x, Ccnjl, Prss57, Man1b1, Msrb2, Gnaz, Prmt3, Ca2, Plxna1, Ermp1, Srsf12, Gm4890, Slc4a2, Elob, Msl3, Calb2, Cebpa, Gm20754, Snrpe, Aebp2, Vav3, Ncoa4, Arhgef12,
Aldh7a1, Clpb, Kdm3b, Chrm4, Crk, Vti1a, D330050G23Rik, Oxct1, Pfkl, Cfap184, Zfp747, Slc75a1, Kcnh1, Aff4, Enc1, Pdik1l, Atmin, Htr7, Tmem164, Ahcyl1, Aatk, Wac, Dctpp1, Cul4a, Mrpl44,
Sfrp1, Hs3st1, Zfp593, Mgll, Hbegf, Neu1, Kin, Grin3a, Dtd1, Ankrd39, Crocc, Dek, Ccdc177, Bambi, Erfe, Snx16, Drc4, Oard1, Tjp2, Cs, BC052040, Snhg6, E130018N17Rik, Zfp451, Ubxn10,
Mrm1, Alpl, Rai1, Wnt11, Rragb, Prkab1, Gna14, Gm9962, Syn3, Btbd7, Tinf2, Extl3, Ggt7, Setd2, Pafah2, Trir, Rab10os, Anp32b, Lbr, A230108P19Rik, Nup205, Itpr2, Edaradd, Dcaf10, Vsir,
Ube2d1, Alg5, Krtcap2, Brwd3, Lrwd1, Timcc, Zfp64, Rbm45, 1700069L16Rik, Adora2a, Ctnna2, 4930593A02Rik, Cyb561a3, Ddx41, Dnmt3b, Usp1, Rrp1, Gtf3c4, 4833418N02Rik, Mettl8, Sfxn2, Pigf, Rhof, Stimate, Nat8f4,
Trappc5, 2010204K13Rik, Esyt1, Slc12a2, Mapk1ip1l, Mindy2, Cfap68, Aire, Tab1, Adamts17, Secisbp2, Ptgs2os, Pithd1, Prmt2, Myh11, Faap100, Necap1, Sfn, Cep162, Brd7, Marveld3, Tmppe, Mcm3ap, Grk4, Wdr18,
Mc5r, Vps4a, Paip1, Yipf4, Pxn, Rpl5, Slc22a4, Tpd52l1, Tor1aip1, Emilin2, B4galnt3, Wdr5, Trim71, Haspin, Ago1, Cdk17, Mmd, Il27ra, Snora24, Rin1, Cerox1, Sybu, Adap1, Hscb, Arl8b,
Commd1, Scg3, Cimip5, Nemp2, Nipal1, Wnt1, Lrrc26, BC020402, Ppp1cc, Grik4, Nub1, Spmip4, Dysf, Azin1, Nipsnap2, Klhl24, Degs1, Gramd2b, Gimap8, Ubr7, Nae1, Peg13, Tfb1m, Amacr, Scap,
Dnm1, Ccdc85b, Tmem201, Ahdc1, Zcchc4, Rgcc, Tprkb, Inpp5e, Plekhg1, Slc45a1, Dusp1, Frs3, Aqr, Agrn, Polr2j, Crbn, Ppp6r1, Mtres1, Zfp882, Poldip3, Snhg17, Rbm17, Lrrc7, Disp3, Gorasp2,
Pprc1, Syt6, Tada2b, Slitrk5, Cript, Alcam, Nme6, Pisd-ps2, Thap11, Abhd11os, Map2k1, Alyref2, Fzd5, Epdr1, Slc22a15, Pgghg, Cyld, Unc79, Adamtsl5, Hid1, Coro1c, Pds5b, Rmi2, Srd5a3, Ankrd52,
Phf19, Api5, Cbl, Rfc2, Gm10584, Adrm1, Lsm10, Exoc6, Myo1h, Bag1, Faf1, Gm18409, Manea, Asap2, Sft2d1, Sfswap, Tex261, Gclm, Nol7, Cacna1h, Pink1, Cd6, Rwdd3, Edar, Lmbrd1,
Stag2, 1700007F19Rik, Slc35f1, Get1, C1rl, Dcaf17, A630072M18Rik, Lyrm9, 1700028I16Rik, Bola2, Kansl1l, 4930523C07Rik, Ctso, Elavl4, Gatb, D030056L22Rik, Ebf1, Map7, Sgce, Cplane2, Gm2011, Nsmce1, Ap4e1, BC030867, Dusp16,
Col11a1, Lsm11, Smim13, Sycp2, Fam220a, Sfr1, Pon2, Grin2b, 4833439L19Rik, Pld2, Rusc2, Arhgap39, Mast1, Dnajc22, Shroom2, Mmaa, Fnta, Zfr, Vps37d, Fam124a, Syngr1, Irak2, Mir718, Mmp17, Ndufa3,
Cyb561, Tekt5, Sh3bgrl3, 3110040N11Rik, Hsd3b7, AW046200, Cebpb, Ing5, 1700051A21Rik, Cdan1, Usp2, Lig4, B3galt6, Klhl15, Nptx2, Btbd6, Ranbp9, Rhbdf1, B4galt6, Dpysl3, Mdm2, Slc52a3, Map3k15, Osbpl3, Cfap43,
Dhx34, 1700045H11Rik, Ptpn7, Plcb1, 4930412C18Rik, Rfwd3, Lrrc75a, 1700028E10Rik, Tgfb1, Dapk1, Tafa3, Bclaf3, Dbil5, Tns3, Ndufb7, Ap1g2, Itpa, Mir3089, Tafa2, Adamts2, Ank, Polr2h, AV051173, Arrdc1, Snx33,
Iqgap2, Ift46, Kcnk13, Col23a1, Zfp91, Taf8, Kcnip1, Rpl7, Nfkbia, Lhfpl7, Stk4, Pknox2, Syt7, Antxr1, Lcorl, Tnfrsf21, Mir1247, Npy1r, Snai2, Rufy2, Amz2, Abhd14a, Amigo3, Gm16596, Def8,
Fgd6, Ube2e3, Gnai1, Cog5, Vmn2r29, Fnbp1, Ppa2, 1700084E18Rik, Cyp2r1, Tmem59, Med20, Map3k20, Rnf214, Rnd3, Zfp110, 2810029C07Rik, Fam3c, Mrps16, Itgb3, Mpp7, Limk1, Sox8, Sufu, Zc3h8, Dtwd2,
Ccdc138, Cbx2, Galnt10, Slc37a1, Nt5c, Srp9, Scaf8, Snx18, Ints11, P4ha1, Myl12a, 4933433G15Rik, H2bc3, Pradc1, Spc24, STXBP3A, Mapk14, Cdkl5, Dph7, Rif1, Cldn1, Tbc1d30, Fech, Cog2, Slc36a1,
Irak1, Bola3, Kifap3, Selenom, Ubtd2, Dhx8, G0s2, Cbr3, AK010878, Slc25a38, 1700010I14Rik, Mmp23, Ccsap, Rdh10, Atg5, Sncb, Nup210, Kcnv1, Bcl2l1, Gm13031, Ccdc191, Tmem17, Naaa, Sema3d, Tomm22,
4833419F23Rik, Vstm5, Clic5, Sntg1, Dpp6, Ankrd6, Mbd4, Lnx2, Glrx2, Olfml2a, Cst6, Hmga1, Rnf103, Ghr, Eef2kmt, Irf9, Ptp4a2, Rnf122, Comt, Ptprd, Cyb561d1, Carm1, Zng1, Ca10, Ezh1,
Foxd2os, Adra1b, Ctsa, Pcnx1, Lrrc4, Stag1, Ttc34, Arhgdia, Rex1bd, Ect2l, Txnrd3, Zfp398, Ndufs2, F3, Bace2, Nudt12, Helz, Elmod1, Slc16a10, Fra10ac1, Raly, Swap70, Ppfibp2, Mctp1, Marchf7,
Vps36, 2610005L07Rik, Lpgat1, Traf3ip3, Cuedc1, Pard3, Spata6l, Eif2s1, Pde7b, Mei4, Cd55, Fdxacb1, Atp13a2, Btf3, Mrpl38, Ap5s1, Klhl2, Peg10, Amfr, Nsmce2, Med18, Psmc6, Scarb2, Parl, Smarcc2,
Jpt2, Mad1l1, Rasal1, Rbm48, App, Rab28, Hipk3, Ciao3, Mcu, Tbx3, Nkain4, Dbndd1, Epb41l4aos, Antkmt, Rnf8, Ramp1, Pdpk1, Traf4, Fads1, Ntng1, Tcea2, Zfp213, Glb1, Ube2r2, Apbb2,
Vps16, Smap2, Ndrg2, Ccdc110, Dagla, Vps35l, Stoml1, Drd1, Sema5b, Atp6v1d, Stxbp1, F730043M19Rik, Rfc3, Grm1, Uqcrc1, AW554918, Dhfr, 4931440P22Rik, Tmem260, Efcab12, 1700016H13Rik, Gda, Slc25a16, Apba2, Wnk2, Frg1,
Kptn, D5Ertd579e, Gstm1, Unc5c, Mrm2, Katnal1, Arfgef2, Cdr2, Ube2i, Kcnf1, Snx7, Paqr8, Zfp60, Arl5c, Il20ra, Gnas, Oas1b, 1700110K17Rik, Slc25a33, Trp53bp2, Txnrd2, Cab39, Coro2b, Clu, Necab2,
Higd1a, 6720483E21Rik, Coil, Arhgap31, Boll, Aars2, Rab12, BC004004, Tnfsf12, Snhg7, Wdr70, Cdk5rap3, Nomo1, Ufl1, Flii, Rin3, Zscan29, 4930465K10Rik, Nck2, Gm3336, Prok2, Brpf3, Spart, Mapk6, Plpp5,
Adnp, Dpp8, Prkce, Rubcnl, Yy1, Sorcs2, Jdp2, Pik3c2b, Hectd2, Sema3e, Nectin2, Ppp1r14a, Ddb1, Ythdc2, Aamdc, Mmgt2, Col6a2, Med1, Ikbkg, Sack1d, Rbm15b, Cul5, Drd5, Ddx24, Rcan3,
Asap1, Fxr2, Parm1, Sat1, Gpx8, Vldlr, Ephb3, Exosc8, Gfm1, Zfp629, Barx2, Ddx47, Fuca1, Zfp839, Kifc5b, Lrig2, Oxr1, Sorl1, Pop5, Kctd6, Ddx46, Fam228b, Acyp2, C230035I16Rik, Nrg2,
Cbx4, Ndfip2, Polr3c, Erlin2, A930003O13Rik, Mad2l2, Tbc1d7, Tbc1d4, Ppargc1b, Rpl26, Dleu2, Tmem44, Mrps2, Creb3l2, Rfc1, Tomm20l, Ccdc85a, Mark3, Rasgef1b, Ubqln4, Usp47, Srxn1, Gng10, Azi2, Farp1,
Cpe, Casc3, Zfp598, Madcam1, Prpf18, Acsl6, 1700056E22Rik, Snx9, Iws1, Etaa1, Chmp1b2, Trpm5, Rsf1, 1110065P20Rik, Dnajb9, Rnf216, Ccny, Atad2b, Zfp638, Bicdl2, Scnn1g, Denr, Ak3, Rps15, Acss2,
Hnrnpk, Ehd1, Wif1, Apoo-ps, Unc5b, Il15ra, Slc29a3, Copg1, Pfn4, Hdhd3, Trpm3, Batf3, Dennd6b, Vezt, D3Ertd751e, Katnbl1, Ark2n, Tchp, A730008H23Rik, Nars1, Atg16l1, Macf1, Accs, Dlgap5, Eps8,
Med12l, Traf6, Setx, Cenpi, Tshz2, Scmh1, Hif1an, Arrb1, Ccdc83, Tgfa, Mir1199, Nudt8, Tent5b, Aox3, Rpp25l, Nr6a1, Ryr2, Paip2, Fuz, Ttyh1, Slc60a2-ps2, Msh3, Ttc19, Fbxo42, Zc3h3,
Iba57, Alkbh2, Cc2d1b, Pex5l, Yrdc, Hddc3, Ccbe1, Cmya5, Tsg101, Pabpc4, Clic4, Pafah1b1, Pstk, Scrn2, Arid5a, Alad, P4ha3, Snhg15, Tuba1c, B4galt4, AI115009, Ciz1, Gemin7, Ddx18, Rps20,
Tnfaip3, Tmem191, Nol4, Vps25, Gch1, Rab5if, Cbln1os, Map2k7, Nle1, Snapin, Mrpl23, Sec24b, Atp7a, Fpgs, Srf, Ccdc126, 1700003G18Rik, Luzp1, Galnt4, Pcdhgc3, Pakap, Abcg1, 4930506C21Rik, Homer3, Mt3,
Zfp410, Ift122, Ndufb10, Trpc4ap, Gtf2a2, Fanca, Gm13286, Ube2n, Nsun7, Kdm5b, Scly, Ttll13, Prdm1, Usp42, Ints14, C1qbp, Abca14, Tmem132c, Smim1, Myo5c, Kcnh4, Hey1, Zfp746, Add2, AA387883,
Arl2bp, Kcnh3, A830018L16Rik, Eef1e1, Ap3s1, Ifit2, Mrpl39, Capn1, Ints1, Glud1, Mmp16, 4933412E12Rik, Cdk5r1, Zfp282, Rfesd, Prkag3, Wdr81, Ccdc59, Cr2, Cracdl, Phlda1, A230070E04Rik, Tnrc18, Ptpru, Atp8b5,
Ddias, Adam17, Adss1, Washc5, Ppif, Fxr1, Mthfd2l, Rab32, Mtus2, Pdgfrl, Rps14, Ddx20, Abhd5, Gcc1, Dapk2, Snhg26, Arpc3, Bcl7c, Sh3bp5, Hus1, Esco1, Ncoa1, Swsap1, Mdp1, Baz2a,
Ascl4, Ube2ql1, Ube2f, Kmt5a, Wdr41, Psmd8, Dvl1, Cdk20, Rhot1, Rps4l, Cpne4, Ca13, Nhlrc1, Plec, Ppm1f, Tor2a, AA543186, Phldb2, Ctcf, Dusp23, Lpar3, Oma1, 6530402F18Rik, Ndufa6, Chek2,
2310001K24Rik, Cemip2, Tgfbr3, Hmga1b, Nbn, Brms1l, Nsfl1c, 4632415L05Rik, Pcsk7, Ndufaf7, Adamtsl4, Pcbp2, Zswim7, Lacc1, E130308A19Rik, Haus4, Sh3bp1, Naprt, Camk2d, Psmd7, Mob3b, Scn8a, Sfxn3, Mir5135, Mc3r,
Myl6, Scpep1, Chsy3, Letmd1, Trappc3, Usp27x, Smim8, Myrf, Asphd1, Fbxl9, Mios, Dcc, Rflnb, 4833412C05Rik, Fam222a, Uchl5, Atxn7l1, Eif5b, Zfp397, Zfp341, Gpr153, Nabp2, Tbc1d2, Trrap, Map3k9,
Gfra2, Nifk, Rdh14, Tmem126a, Grid1, Rufy4, Klhdc1, Tesk1, Xtbd1, Plcb3, Serpinb9, Zfp202, Kif1b, Eogt, Tmod1, Epha1, Rhot2, Usp9x, Elovl2, Cerk, Rgl2, Fcho2, Spr, Rpl27, Zbtb33,
C1rb, Slc37a2, Bambi-ps1, Tmem208, Rnf170, Pnisr, Zfp280b, Pear1, Fitm2, Rnasel, Pigo, Fam3a, Stt3b, Foxd2, Clcn4, Dhx33, Tmem94, Fam149b, Nom1, Ubxn6, G630025P09Rik, Lrrc3, Cpped1, Slc13a5, Sh3gl1,
Cds1, Flrt3, Polr2c, Cul1, Ripor1, Acbd3, Ankrd13d, Ckap2, Limd1, Rps17, Rad51d, Cpsf1, Ncbp3, Cnep1r1, Carinh, Senp3, Rnf144a, Ints10, Mgat5b, Rint1, Pif1, Trmt1l, Arl15, Aftph, Nat8f1,
Zfp639, Nfs1, Rabggta, AW495222, B230217O12Rik, Ppef2, Dusp28, Tram1, Orai3, Rpl36a, Mfhas1, Suds3, Slc35b2, Slc48a1, Tars3, Slc25a22, Hjurp, Tonsl, AI413582, Cox14, Kcnj6, Sh3glb2, Npas2, Tmem242, Ggct,
Nck1, Nek3, Trim69, Csnk2a2, Fibin, Palm, E330013P04Rik, Lmtk2, Ndufaf6, Rpl36, Plxna4, Tsfm, Plaa, Slc35f4, Gja4, Aldh5a1, Tmem63b, Hcn3, Errfi1, Zfp809, Rrp9, Prdx1, Cebpz, Eef2k, Miso1,
Sf3b6, Scaf4, Ppt2, Comtd1, Ovca2, Tgm2, Wfs1, Rtn4r, Csgalnact1, Lrrc8c, Pcmtd1, 1110004F10Rik, Megf10, Tbc1d9b, Sdk1, Tmem109, Htr5b, Crot, Mir449c, Mus81, Cxxc5, Med15, Kcnip2, 1700037C18Rik, Romo1,
Stxbp4, Pcgf6, Exog, Amph, Fignl1, Zfp949, Mir5132, Grik2, Slx1b, A130010J15Rik, Itga4, Tex10, B3glct, Otud3, Caly, Spns2, Ackr3, 4933427E11Rik, Spock1, Psmd6, Fam133b, Ints15, BC096441, Pla2g4e, Zc3h7a,
Prkch, Nus1, Coasy, Tubgcp4, Sumo3, Gdf7, Capn5, Rprm, 1700007L15Rik, Tnr, Atp5f1c, Zfp560, Nrxn1, Snora61, Hectd1, Dusp7, Mir760, Ticam1, Uqcrc2, Atp5me, Sqstm1, Ccdc90b, Elac1, Zc3h12b, Rfx8,
Gstcd, Bacc1, Galnt2, Gsg1l, Spryd4, Cfap96, Rcbtb1, Dstyk, Slc25a45, Pcdhga10, Atxn1l, Gtpbp4, Plekhg2, Lrrc8d, Abhd17b, Runx2, Polr3a, Rars1, Ppp1ca, Dna2, Rala, Cpeb3, Zfp90, Bscl2, Raver2,
Shld2, Mgat4b, Atp5mj, Rffl, Abca2, P3h2, Oas1c, Ypel2, Frmd6, Tagln2, Ptprv, Limk2, Adamts7, Chd9, Sulf2, Cdc25b, Got2, Hcfc2, Clcc1, 2310069G16Rik, Pold1, Ablim3, Dio3os, Il10rb, Hebp2,
Vcf2, Cenps, Eif3g, Sik3, Srgap3, G530011O06Rik, Lrrk1, Uqcc5, Tmem14a, Cfap74, 1810034E14Rik, Mif4gd, Erbb2, Pom121, Hcn1, Kcnj11, Nop14, Pum1, Prep, Haus8, Tomm5, Tctn3, Map4, Kif23, Dusp8,
Fbxo7, Nudt1, Erich2, Zdhhc18, Atp7b, Cnih1, Gpr160, Mapk9, Itpk1, AI506816, Poglut3, Rnf150, Zfp764, Nme1, Notum, B4galnt1, Fbxo34, Ufc1, Nsmce4a, Eid2, Fhip2a, Met, Nkiras2, Cbx6, Nptxr,
Yipf6, Fn3krp, Rnpepl1, Chmp1a, Mtus1, Slc5a6, 1700102H20Rik, Rrs1, Cux1, Nop10, Drc2, Acad12, Rnf14, Ythdf2, Aadat, Rcc1, Mrps26, Bysl, Siah2, Exosc6, Tmem232, Fam241b, 2810002D19Rik, Wfdc10, Sap25,
Pir, Adprhl1, Gata6, Dlx4, Pigc, Pml, Rcc2, Rasal2, Stox1, Ydjc, Mrpl33, Defb36, Wdr38, Prtg, 2810403D21Rik, Med4, Ahsa2, Kctd11, Cfap276, Zc3h10, Tubb2a, Stmp1, Hoxb5, 4831440E17Rik, Nkd2,
Rraga, Snph, Kntc1, Fbxo4, Pdk1, Popdc3, Cdipt, Fntb, Hs1bp3, Cfap46, Abcb4, Fzd3, Adcy7, Ptpre, Pcbd2, Pex11b, Spns1, Apoo, Thy1, Galns, Ttc7, Arhgap26, Trex1, Hdac10, Simc1,
Gosr1, Slc26a6, Hoxc5, Stip1, Tram1l1, Prag1, Rhov, Lats1, Gm14379, Sh3glb1, Adamts8, Kdm1a, Rpl11, Pcdhgb6, Bak1, Mrpl11, Spag1, Slc30a5, Itga8, Sbf2, Fam20a, Cep85, Zbtb8a, Eid2b, Gulp1,
Jrk, U05342, Thumpd2, Cdc42ep2, H13, Kcnc4, Cox11, Pde5a, Stk35os1, Rasgef1c, Gli2, Gaa, Endov, Mettl25, Ptpn9, Ak4, Peak1, Ptgr3, 2310069B03Rik, Diaph1, Rpp14, Camk1d, Creg2, Usp46, Rps3a1,
Slc46a3, Meltf, Rpl10a, Kcnh5, Rdh11, Dhrs13, Dtx4, Atg16l2, Rtca, Yipf1, Adprs, C2cd5, Tnks, Fam171a2, Dbnl, Atp13a1, Rpl30, Rara, Dpy19l4, Cenpb, Cltb, Ebf2, Tmem220, Ier5l, Ctc1,
Fyttd1, Dusp12, Gins3, Prmt2ip, Tcam1, Med13l, Ube3d, Spred2, Map4k5, Rab2b, Cryz, Pts, Shisa2, 2410004B18Rik, Cmtm3, Hltf, Gm14169, Gnal, Vps18, N4bp2l2, Pou2f1, Atpaf2, Tmem67
